Organism: Mus musculus
Source: Gene Ontology annotations
Aspect: molecular function
Evidence codes: IEA electronic annotation; ISO sequence orthology; ISS sequence or structural similarity

Genes annotated directly (3):
- Adcyap1r1: enables, ISS; ISO
- Vipr2 (vasoactive intestinal peptide receptor 2): enables, ISS; IEA; ISO
- Vipr1 (vasoactive intestinal peptide receptor 1): enables, IEA; ISO

GO term: pituitary adenylate cyclase-activating polypeptide receptor activity
A G protein-coupled receptor that interacts with pituitary adenylate cyclase-activating polypeptide.
Identifier: GO:0001634
Synonyms: PACAP receptor; pituitary adenylate cyclase activating polypeptide receptor; pituitary adenylate cyclase activating protein receptor activity; pituitary adenylyl cyclase activating protein receptor activity
Parent terms: is a G protein-coupled receptor activity
